CSH1 CSH2 positive cells in Adrenal
Homo sapiens, Enrichr library Descartes Cell Types and Tissue 2021

Set type: marker genes of a cell type
Resource: https://descartes.brotmanbaty.org/bbi/human-gene-expression-during-development/

Genes (272):
L1TD1, COXFA4L3, MUC15, ASS1, FAM184A, ZNF554, SACK1G, KISS1, GH2, SLC19A3, MCOLN3, Y RNA, PRKCZ, NDOR1, LGALS14, IRX1, EWSAT1, VGLL1, RDH13, PROSER2-AS1, MFSD2A, YIPF2, TPRXL, DDX10P1, NOCT,
ITGB4, GLDC, LINC00964, CLRN1-AS1, INSL4, SLC9A4, CHST4, KCNJ13, SVEP1, AGAP12P, IGSF5, ST8SIA6-AS1, CPS1, CSH2, DDX43, FAM3B, ERVFRD-1, SERPINE1, GOLT1A, STEAP4, OLR1, ACKR2, PHLDA2, ANXA3, TM4SF19,
SNOU13, RGPD3, TMEM139, HSD17B1, SP6, EPS8L1, CNKSR1, TGM2, PSG11, SPIRE2, HTRA4, INHBA, GCM1, MRPS31P2, STS, TINCR, RNU6-188P, PAPPA, CFB, TBC1D3P1-DHX40P1, PSG4, CLIC5, ATF3, SMIM2-AS1, ACOXL,
PGF, SLC13A4, RNU6-181P, FA2H, CAPN6, PRB1, CPZ, PCDHGB7, PSG6, RN7SL243P, ERRFI1, AOC1, ADRB1, GNGT1, KRT8, PAPPA2, ANXA1, GPX3, ILDR1, CIMIP7, PERP, RNU6-1231P, ADGRE3, RAD17P2, OFCC1,
SERPINB2, HSD3B1, MIR9-3HG, F5, LINC00470, CGB3, PAPPA-AS1, RSF1-IT1, PAGE4, FHIP2B, CSH1, RASSF6, ESRP1, MAGI1-AS1, SLC52A1, LYPD5, LINC00882, TACC2, PSG5, ALDH4A1, CLDN7, SLC47A2, LINC01194, ZFAT, ERVH48-1,
DERL3, CAP2, GBA1LP, PSG2, TP63, PLEKHG6, ERVW-1, MIR490, CCDC121, TFAP2C, RNU6-272P, RASAL2-AS1, SLC6A4, NFE2L3, MMP11, TCL6, SDC1, RN7SL246P, SRD5A2, RPL21P5, PSG7, SERINC2, EPS8L2, SPINT1, NBPF18P,
RMRPP3, LINC00501, RASA1, SACK1B, ANKRD26P1, LINC00578, ITGB6, RNU1-134P, CHAC1, SCIN, RGPD2, TNS4, VWA3B, GRHL1, KANK4, ZNF702P, TNFRSF12A, SCAND3, NECTIN4, MORC4, TAS2R13, SIK3-IT1, RIMKLB, S100P, C4orf36,
HSPB8, STEEP1, USP43, SULT2B1, LRP2, SPTLC3, NCMAP, OCLN, ACADL, KRT7, SMIM18, RNU6-341P, TCEA1P2, BMX, CSRP2, ATP6V1C2, DEPP1, DACT2, TRIM29, GRIP1, SLC10A6, LINC02899, PTGES, MET, TMC1,
MAFF, TRAPPC14, PSG8, PPP1R13L, HCAR1, TMC5, AP1M2, MYL5, PKIB, PSG3, FOXO6, DYNLRB2, ISM2, PSG1, GRHL2, HSD11B2, TFPI2, NFE4, GSTA3, CYP19A1, CHODL, NLRP2, C1orf115, SIGLEC6, IRX2,
TPTE2P2, IMPA1P1, PSG9, FMR1-IT1, RGPD1, MKRN2OS, TMEM184A, LRRIQ4, RNU2-63P, GYG2P1, ARHGEF5, EFEMP1, KMO, PRSS8, EFHD1, CLDN4, C21orf91-OT1, XAGE3, KRT18, SLC22A11, PCDH11X, RPS12P26, RNU11, DNAI2, CBR3-AS1,
MORN3, TJP3, LINC00663, TMEM247, ZNF93, ADAM12, PLAC4, HOPX, CLDN10, XKRX, KRT23, LVRN, BZW2, MARVELD3, CGA, EXPH5, DUSP9, PWWP3B, GDF15, ANGPT2, ERVMER34-1, CRYBG2
